Disease: interstitial nephritis
Species: Danio rerio
Database: Alliance of Genome Resources disease annotations
Description: Inflammation of the interstitial tissue of the kidney. This term is generally used for primary inflammation of KIDNEY TUBULES and/or surrounding interstitium. For primary inflammation of glomerular interstitium, see GLOMERULONEPHRITIS. Infiltration of the inflammatory cells into the interstitial compartment results in EDEMA, increased spaces between the tubules, and tubular renal dysfunction.
Identifier: DOID:1063
Synonyms: interstitial nephritides; renal tubulo-interstitial disease; tubulointerstitial nephritides; tubulointerstitial nephritis
Parent terms: is a nephritis
Child terms with annotated genes: karyomegalic interstitial nephritis (1); pyelonephritis (24)
Evidence codes: IEA electronic annotation

Associated genes (14):
- crp7 (C-reactive protein 7): implicated via orthology, IEA based on CRP (Hsa)
- ccl38.6 (chemokine (C-C motif) ligand 38, duplicate 6): marker via orthology, IEA based on CCL11 (Hsa), Ccl2 (Rno), Ccl7 (Rno)
- crp5 (c-reactive protein, pentraxin-related 5): implicated via orthology, IEA based on CRP (Hsa)
- crp3 (C-reactive protein 3): implicated via orthology, IEA based on CRP (Hsa)
- nfe2l2a (nfe2 like bZIP transcription factor 2a): marker via orthology, IEA based on Nfe2l2 (Rno)
- rnls (renalase, FAD-dependent amine oxidase): marker via orthology, IEA based on Rnls (Rno)
- apoa1b (apolipoprotein A1b): implicated via orthology, IEA based on APOA1 (Hsa)
- crp4 (C-reactive protein 4): implicated via orthology, IEA based on CRP (Hsa)
- edn1 (endothelin 1): marker via orthology, IEA based on Edn1 (Rno)
- ccl38.1 (chemokine (C-C motif) ligand 38, duplicate 1): marker via orthology, IEA based on Ccl2 (Rno), Ccl7 (Rno)
- ccl35.2 (chemokine (C-C motif) ligand 35, duplicate 2): marker via orthology, IEA based on Ccl2 (Rno), Ccl7 (Rno)
- apoa1a (apolipoprotein A1a): implicated via orthology, IEA based on APOA1 (Hsa)
- apcs (amyloid P component, serum): implicated via orthology, IEA based on CRP (Hsa)
- crp6 (C-reactive protein 6): implicated via orthology, IEA based on CRP (Hsa)

Further genes annotated to more specific terms (20):
ace, ambp, b2m, bfb, bmp7b, calca, cfb, cfbl, cxcl8a, cxcl8b.1, cxcl8b.3, cxcr2, cyb5a, fan1, il1fma, pgfa, pgfb, rbp4, tlr1, zmp:0000001138
